Compound: cytidine
Species: Homo sapiens
Database: DSigDB
Evidence: text mining of abstracts

Genes named with it (20):
- TP53 (tumor protein p53): PMID 20092982, 24316591, 24120759, 23880211, 23899521, 24786892
- CUL5 (cullin 5): PMID 20335268, 20335268, 22145963, 22190036, 22190036, 20592083
- APOBEC1 (apolipoprotein B mRNA editing enzyme catalytic subunit 1): PMID 21370045, 24664896, 20022958, 20098412, 24916387, 23880211
- POLD3 (DNA polymerase delta 3, accessory subunit): PMID 24873952, 20580554, 24079820, 24550342, 24550342
- PRR5 (proline rich 5): PMID 23001005, 21279453, 20926562, 22977230, 23787464, 24101588
- SLC25A1 (solute carrier family 25 member 1): PMID 24196273, 24008161, 21327128, 21464199, 20521845, 20822113
- CBLL2 (Cbl proto-oncogene like 2): PMID 22203821, 22728817, 21715020, 20335268, 22479405, 22190036
- APRT (adenine phosphoribosyltransferase): PMID 20888213, 24158390, 20822113, 21401502, 22391329
- CMPK1 (cytidine/uridine monophosphate kinase 1): PMID 21539325, 24786512, 24786512, 22851751, 22851751
- DAG1 (dystroglycan 1): PMID 22457529, 22203821, 20615867, 22013041, 24851906, 22272271
- APOBEC3G (apolipoprotein B mRNA editing enzyme catalytic subunit 3G): PMID 21396348, 21396348, 21972557, 22728817, 22451677, 22451677
- ATP8A2 (ATPase phospholipid transporting 8A2): PMID 24692494, 22002223, 22102245, 20822113, 24827372, 22391329
- DNMT1 (DNA methyltransferase 1): PMID 24323360, 20808780, 20126405, 24676085, 24676085, 24676085
- APOBEC3H (apolipoprotein B mRNA editing enzyme catalytic subunit 3H): PMID 20519396, 22023594, 23469063, 21653666, 25080100, 22977230
- DCK (deoxycytidine kinase): PMID 20580554, 24471998, 24631359, 22201761, 22201761, 20614893
- MATN1 (matrilin 1): PMID 20888213, 24158390, 21401502, 22391329, 21219915
- NT5C2 (5'-nucleotidase, cytosolic II): PMID 20888213, 24158390, 21401502, 24130159, 22391329
- APOBEC3B (apolipoprotein B mRNA editing enzyme catalytic subunit 3B): PMID 21911441, 20728581, 25041347, 24940698, 20974306, 20443002
- CD4 (CD4 molecule): PMID 20444897, 23240078, 24158820, 20056480, 21955401, 23717394
- APOBEC3A (apolipoprotein B mRNA editing enzyme catalytic subunit 3A): PMID 21460793, 24728294, 21368204, 20615867, 24691422, 24827831
